Organism: Mus musculus
Source: Enrichr library MGI Mammalian Phenotype 2017
Set type: genes associated with a phenotype

Genes (11):
Sall4 THUMPD3-AS1 Nog Shh Efnb2 Pcsk5 Wnt5a Gli3 Sfn Sall1 Ift172

Gene list: MP:0003130 anal atresia
